CREB5
Homo sapiens, miEAA, miRTarBase mature

microRNAs (37):
hsa-miR-105-5p, hsa-miR-10a-5p, hsa-miR-1179, hsa-miR-125a-5p, hsa-miR-128-3p, hsa-miR-147a, hsa-miR-155-3p, hsa-miR-182-5p, hsa-miR-203a-5p, hsa-miR-204-5p, hsa-miR-211-5p, hsa-miR-216a-3p, hsa-miR-29b-2-5p, hsa-miR-29c-3p, hsa-miR-32-5p, hsa-miR-323b-3p, hsa-miR-3667-3p, hsa-miR-3671, hsa-miR-3681-3p, hsa-miR-3685, hsa-miR-374c-3p, hsa-miR-384, hsa-miR-3911, hsa-miR-449a, hsa-miR-4672,
hsa-miR-5195-5p, hsa-miR-590-5p, hsa-miR-607, hsa-miR-644a, hsa-miR-651-3p, hsa-miR-6734-3p, hsa-miR-6768-5p, hsa-miR-6832-3p, hsa-miR-6867-5p, hsa-miR-7853-5p, hsa-miR-8485, hsa-miR-92a-1-5p
